# peptide receptor activity

Organism: Rattus norvegicus
Source: Gene Ontology annotations
Aspect: molecular function
Evidence codes: IBA biological aspect of ancestor; IDA direct assay

Combining with an extracellular or intracellular peptide to initiate a change in cell activity.

Genes annotated directly (1):
- Glp1r (glucagon-like peptide 1 receptor): enables, IDA PMID:15789279

Genes annotated directly: enables, IBA (6):
Gucy2d, Gucy2g, Gucy2f, Gucy2c, Npr1, Gucy2e

Further genes annotated to more specific terms (120):
Ackr5, Adcyap1r1, Agtr1a, Agtr1b, Agtr2, Agtrap, Aplnr, Avpr1a, Avpr1b, Avpr2, Bdkrb1, Bdkrb2, Brs3, Calcr, Calcrl, Cckar, Cckbr, Crcp, Crhr1, Crhr2, Cul5, Cysltr1, Cysltr2, Dear, Ednra,
Ednrb, F2r, F2rl1, F2rl2, F2rl3, Fpr1, Fpr2, Fpr2l1, Fpr2l3, Fshr, Gal, Galr1, Galr2, Galr3, Gcgr, Ghrhr, Gipr, Glp2r, Gpr139, Gpr143, Gpr165, Gpr171, Gpr37, Gpr37l1, Gpr83,
Gpr84, Gprc6a, Grpr, Hcrtr1, Hcrtr2, Inpp5k, Kiss1r, Lhcgr, Ltb4r, Ltb4r2, Mas1, Mas1l, Mc1r, Mc2r, Mc3r, Mc4r, Mc5r, Mrgprd, Mrgprx3, Nlrp6, Nmbr, Nmur1, Nmur2, Npbwr1, Npffr1,
Npffr2, Npr2, Npr3, Npsr1, Npy1r, Npy2r, Npy4r, Npy5r, Ntsr1, Ntsr2, Ogfr, Ogfrl1, Oprd1, Oprk1, Oprl1, Oprm1, Oxtr, Pgr15l, Prlhr, Prokr1, Prokr2, Pth1r, Pth2r, Qrfpr, Qrfprl,
Ramp1, Ramp2, Ramp3, Rxfp1, Rxfp3, S1pr2, Sctr, Sort1, Sstr1, Sstr2, Sstr3, Sstr4, Sstr5, Tacr1, Tacr2, Tacr3, Tshr, Uts2r, Vipr1, Vipr2

Identifier: GO:0001653
Parent terms: is a signaling receptor activity
Child terms with annotated genes: G protein-coupled peptide receptor activity (118); natriuretic peptide receptor activity (4); opioid growth factor receptor activity (2)
